Organism: Homo sapiens
Source: Harmonizome dataset GO Biological Process Annotations 2015
Set type: biological process

Genes (250):
BST1, HSPD1, IKZF1, IL33, PDCD1LG2, FGR, SYK, ZP4, FLT3LG, TGFBR2, BTLA, CD83, TNFSF9, CD40, PAXIP1, IL33R, NOD2, HPS1, EFNB1, PTPRC, TBX21, TMIGD2, LYST, AXL, MAP3K7,
IGF2, THBS1, XCL1, MIF, IL23R, CD55, CD2, TNFSF11, BLOC1S3, TNFSF4, SART1, IL6, FCER1G, AP1G1, NCK1, CD247, CCR2, CRHR1, VTCN1, IL13RA1, CD1D, ZP3, STAT6, TRAF2, LGALS1,
HLA-DRB1, HLA-DQB2, TIRAP, NFATC2, ZNF335, ADA, IL6ST, F2RL1, GATA3, IGFBP2, CCL5, TNFRSF4, GRB2, PIK3R1, LBP, CARMIL2, TNFSF13B, AP3D1, PRKCZ, CDC42, IL18, CD276, PRKCQ, TNFSF14, NCK2,
PELI1, CD47, TICAM1, CD86, IGF1, CARD11, HLA-DQB1, HLA-E, IL5, RAC1, HLA-DRB3, SASH3, FCER1A, AKT1, CD3E, CTLA4, CD5, MAP3K8, PYCARD, VAMP7, CD59, BTK, ZBTB1, IL36B, TGFB1,
CSK, STAT5B, BCL2, HHLA2, IL4, CCR7, TACR1, IL2RA, IL36R, CDKN1A, MAPKAP1, HLA-DRB4, HLA-G, IL13, FADD, IL15, SPACA3, PAK3, RIPK2, IHH, DNAJA3, DHPS, GLI3, MYB, ITPKB,
IL12RB1, CCL2, HLA-DPB1, GPR183, HLA-DMB, CD3D, CLCF1, ZBTB16, IL21, MS4A2, HES1, IL12A, IL2, RARA, VNN1, SNX4, PTPN6, VAMP8, GAS6, CD24, HLA-DQA2, ADORA3, PPP2R3C, BAD, CORO1A,
IL1B, LCK, TNIP2, YES1, TAC1, TESPA1, IL23A, GPAM, VAV3, VAV1, GLI2, EXOSC3, ICOS, SOCS5, GRAP2, CD74, MEF2C, FYN, CD3G, NECTIN2, CD28, CHRNB2, BLM, ITGAL, PNP,
CD80, PAK2, LILRB1, THY1, DPP4, IL7, CD27, NCKAP1L, PTPN11, PDPK1, XBP1, ADK, BCL6, STX4, IFNG, SPTA1, IL12B, LAMP1, MAP3K14, CD4, TNFRSF13C, WNT5A, HLX, CAV1, WNT3A,
HLA-DRA, HLA-DRB5, LYN, ZAP70, TLR4, VCAM1, CD274, SRC, TNFRSF14, ADAM8, MTOR, NKAP, MALT1, AP3B1, GAB2, CD38, RICTOR, LGALS8, SHH, CD81, BCL10, PIK3CA, PDCD1, STAT5A, ATP11C,
CD46, EBI3, IL4R, FGF10, IRS2, PCID2, MLST8, CD226, HLA-DPA1, ADORA2B, BLOC1S6, CCL21, PAK1, IL7R, AIF1, TRAF6, HSPH1, NSD2, EGR3, JAK3, SIRPG, CCL19, FOXP3, PRDM1, TNFSF13

Gene set: positive regulation of leukocyte activation
Any process that activates or increases the frequency, rate, or extent of leukocyte activation. (Gene Ontology, GO_0002696)
Link: http://amigo.geneontology.org/amigo/term/GO:0002696
